Relations of Homo sapiens LAMP2 in curated interaction databases, through Pathway Commons

LAMP2 interacts with ABCC1 (BioGRID) [PMID 34079125]; ABCG1 (IntAct) [PMID 32814053]; ABHD12B (IntAct) [PMID 32814053]; ABHD18 (IntAct/BioGRID) [PMID 28514442, 33961781]; ACAD10 (BioGRID) [PMID 33961781]; ACBD3 (BioGRID) [PMID 34079125]; ACSL3 (BioGRID) [PMID 34079125]; ACTL7B (IntAct) [PMID 32814053]; ADAL (IntAct) [PMID 32814053]; ADAMTSL4 (IntAct) [PMID 32814053]; ADCY9 (BioGRID) [PMID 34079125]; ADD3 (BioGRID) [PMID 34079125]; ADRB2 (IntAct) [PMID 19424180]; AGPAT5 (IntAct/BioGRID) [PMID 28514442, 33961781]; AK8 (IntAct) [PMID 32814053]; AKAP10 (BioGRID) [PMID 34079125]; AKAP12 (BioGRID) [PMID 34079125]; AKR1C8 (IntAct) [PMID 32814053]; ALDH3A2 (BioGRID) [PMID 34079125]; ALDH6A1 (IntAct/BioGRID) [PMID 28514442, 33961781]; ALKBH3 (IntAct) [PMID 32814053]; AMDHD2 (IntAct) [PMID 32814053]; ANKEF1 (IntAct) [PMID 32814053]; ANKLE2 (BioGRID) [PMID 34079125]; ANO6 (BioGRID) [PMID 34079125].
LAMP2 interacts with ANXA4 (IntAct) [PMID 32814053]; AP1AR (BioGRID) [PMID 34079125]; AP1B1 (BioGRID) [PMID 34079125]; AP1M1 (BioGRID) [PMID 34079125]; AP2A1 (BioGRID) [PMID 34079125]; AP2B1 (BioGRID) [PMID 34079125]; AP2M1 (BioGRID) [PMID 34079125]; AP3S1 (BioGRID) [PMID 34079125]; AP4M1 (HPRD) [PMID 11139587]; APBB1 (BioGRID) [PMID 34079125]; APEH (BioGRID) [PMID 22863883]; APLNR (IntAct/BioGRID) [PMID 28298427]; APOA1 (IntAct) [PMID 32814053]; APOH (IntAct) [PMID 32814053]; APPL2 (BioGRID) [PMID 34079125]; ARF1 (BioGRID) [PMID 34079125]; ARF6 (BioGRID) [PMID 34079125]; ARFGEF1 (BioGRID) [PMID 34079125]; ARFGEF2 (BioGRID) [PMID 34079125]; ARFGEF3 (BioGRID) [PMID 34079125]; ARFIP1 (BioGRID) [PMID 34079125]; ARFIP2 (IntAct) [PMID 32814053]; ARHGAP1 (BioGRID) [PMID 34079125]; ARHGAP24 (BioGRID) [PMID 36168627]; ARL13B (BioGRID) [PMID 34079125].
LAMP2 interacts with ARL3 (BioGRID) [PMID 34079125]; ARL6IP4 (IntAct) [PMID 32814053]; ASCL4 (IntAct) [PMID 32814053]; ATF4 (IntAct) [PMID 32814053]; ATG10 (IntAct) [PMID 32814053]; ATG14 (BioGRID) [PMID 30584088]; ATG4B (IntAct) [PMID 19959994]; ATG4C (BioGRID) [PMID 34079125]; ATP11C (BioGRID) [PMID 34079125]; ATP13A1 (BioGRID) [PMID 34079125]; ATP13A2 (BioGRID) [PMID 34079125]; ATP13A3 (BioGRID) [PMID 34079125]; ATP1A1 (BioGRID) [PMID 34079125]; ATP2B1 (BioGRID) [PMID 34079125]; ATP5MG (IntAct) [PMID 32814053]; ATP6V0A2 (BioGRID) [PMID 27244671]; ATP6V1A (IntAct) [PMID 21674799]; ATP6V1B1 (BioGRID) [PMID 21674799]; ATP6V1H (BioGRID) [PMID 34079125]; ATP7A (BioGRID) [PMID 34079125]; ATP7B (BioGRID) [PMID 34079125]; ATP8A1 (BioGRID) [PMID 34079125]; ATXN3 (BioGRID) [PMID 30455355]; AUP1 (BioGRID) [PMID 34079125]; BAAT (IntAct) [PMID 32814053].
LAMP2 interacts with BAIAP2L1 (BioGRID) [PMID 34079125]; BASP1 (BioGRID) [PMID 34079125]; BCAP31 (BioGRID) [PMID 31588230, 34079125]; BCAS2 (BioGRID) [PMID 22939629]; BCAT1 (IntAct) [PMID 32814053]; BCHE (IntAct) [PMID 32814053]; BDH1 (IntAct/BioGRID) [PMID 28514442, 33961781]; BET1L (BioGRID) [PMID 34079125]; BLTP3A (BioGRID) [PMID 34079125]; BLTP3B (BioGRID) [PMID 34079125]; BORCS5 (BioGRID) [PMID 34079125]; BORCS6 (BioGRID) [PMID 34079125]; BRAF (BioGRID) [PMID 34079125]; BRF2 (IntAct/BioGRID) [PMID 28514442, 33961781]; BRWD1 (IntAct) [PMID 32814053]; BSG (BioGRID) [PMID 34079125]; BSND (IntAct) [PMID 32814053]; BTBD9 (IntAct) [PMID 32814053]; C11orf54 (IntAct) [PMID 32814053]; C1D (IntAct) [PMID 32814053]; C2CD4C (BioGRID) [PMID 34079125]; C3orf36 (IntAct) [PMID 32814053]; C4orf33 (IntAct) [PMID 32814053]; C9orf72 (BioGRID) [PMID 34079125]; CAMLG (BioGRID) [PMID 34079125].
LAMP2 interacts with CANT1 (BioGRID) [PMID 34079125]; CANX (BioGRID) [PMID 34079125, 35271311]; CAPN2 (IntAct) [PMID 32814053]; CAPN3 (IntAct) [PMID 32814053]; CASP6 (IntAct) [PMID 32814053]; CAV1 (BioGRID) [PMID 34079125]; CBX4 (IntAct) [PMID 32814053]; CCDC47 (BioGRID) [PMID 34079125]; CCNC (IntAct) [PMID 32814053]; CCNL1 (IntAct) [PMID 32814053]; CD209 (IntAct) [PMID 32814053]; CD4 (IntAct) [PMID 32814053]; CD99 (BioGRID) [PMID 34079125]; CDC23 (IntAct) [PMID 32814053]; CDC42BPA (BioGRID) [PMID 34079125]; CDC42EP1 (BioGRID) [PMID 34079125]; CDC6 (IntAct/BioGRID) [PMID 28514442, 33961781]; CDCA3 (BioGRID) [PMID 34079125]; CDKAL1 (BioGRID) [PMID 34079125]; CDKN2C (IntAct) [PMID 32814053]; CDS2 (IntAct) [PMID 32814053]; CDYL (IntAct/BioGRID) [PMID 28514442, 33961781]; CERS2 (BioGRID) [PMID 34079125]; CETN3 (IntAct) [PMID 32814053]; CFTR (IntAct) [PMID 36012204].
LAMP2 interacts with CHCHD3 (BioGRID) [PMID 34079125]; CHD1L (IntAct/BioGRID) [PMID 28514442, 33961781]; CHMP7 (IntAct/BioGRID) [PMID 32814053, 34079125]; CIAO2B (IntAct) [PMID 32814053]; CIART (IntAct) [PMID 32814053]; CIDEB (IntAct) [PMID 32814053]; CISD2 (BioGRID) [PMID 34079125]; CITED1 (IntAct) [PMID 32814053]; CKAP4 (BioGRID) [PMID 34079125]; CLCC1 (BioGRID) [PMID 34079125]; CLCN7 (IntAct/BioGRID) [PMID 21527911, 34079125]; CLDN2 (IntAct) [PMID 34964704]; CLGN (BioGRID) [PMID 34079125]; CLINT1 (BioGRID) [PMID 34079125]; CLTA (IntAct) [PMID 32814053]; CNP (BioGRID) [PMID 34079125]; CNST (IntAct) [PMID 32814053]; COA7 (IntAct) [PMID 32814053]; COL2A1 (IntAct) [PMID 32814053]; COLEC12 (BioGRID) [PMID 34079125]; COQ8A (IntAct) [PMID 32814053]; CPD (BioGRID) [PMID 34079125]; CPNE8 (BioGRID) [PMID 34079125]; CRCT1 (IntAct) [PMID 32814053]; CREBBP (BioGRID) [PMID 28465257].
LAMP2 interacts with CRYBB3 (IntAct) [PMID 32814053]; CS (BioGRID) [PMID 34079125, 36866961]; CSNK1G3 (BioGRID) [PMID 34079125]; CTDSP1 (BioGRID) [PMID 34079125]; CTNNB1 (IntAct) [PMID 32814053]; CTNND1 (BioGRID) [PMID 34079125]; CTSA (HPRD) [PMID 12505983]; CXADR (BioGRID) [PMID 34079125]; CYBRD1 (IntAct) [PMID 32814053]; CYP2C8 (IntAct) [PMID 32814053]; CYP2S1 (IntAct/BioGRID) [PMID 28514442, 33961781]; DAPK1 (BioGRID) [PMID 34079125]; DCAF7 (IntAct) [PMID 32814053]; DDHD2 (BioGRID) [PMID 34079125]; DDRGK1 (BioGRID) [PMID 34079125]; DDX19B (IntAct/BioGRID) [PMID 28514442, 33961781]; DDX21 (BioGRID) [PMID 22939629]; DENND4C (BioGRID) [PMID 34079125]; DENND6A (BioGRID) [PMID 34079125]; DEPDC1B (BioGRID) [PMID 34079125]; DHCR7 (BioGRID) [PMID 34079125]; DHRS1 (IntAct) [PMID 32814053]; DHRS7 (BioGRID) [PMID 34079125]; DLG1 (BioGRID) [PMID 34079125]; DLX3 (IntAct) [PMID 32814053].
LAMP2 interacts with DMXL1 (BioGRID) [PMID 34079125]; DNAJA3 (IntAct) [PMID 32814053]; DNAJC1 (IntAct/BioGRID) [PMID 32814053, 34079125]; DNAJC13 (BioGRID) [PMID 34079125]; DOLPP1 (BioGRID) [PMID 34079125]; DOP1B (BioGRID) [PMID 34079125]; DPF1 (IntAct) [PMID 32814053]; DPYSL5 (IntAct) [PMID 32814053]; DSC2 (BioGRID) [PMID 34079125]; DSG2 (BioGRID) [PMID 34079125]; DST (BioGRID) [PMID 34079125]; DYNC2LI1 (IntAct/BioGRID) [PMID 28514442, 33961781]; EBAG9 (BioGRID) [PMID 34079125]; EDEM1 (BioGRID) [PMID 32423001]; EEA1 (BioGRID) [PMID 34079125]; EEF1AKMT3 (BioGRID) [PMID 23349634]; EEF1DP3 (IntAct) [PMID 32814053]; EFNB1 (BioGRID) [PMID 34079125]; EFNB2 (BioGRID) [PMID 34079125]; EFR3A (BioGRID) [PMID 34079125]; EFR3B (BioGRID) [PMID 34079125]; EHD1 (BioGRID) [PMID 34079125]; EI24 (BioGRID) [PMID 34079125]; EIF3F (IntAct) [PMID 32814053]; EIF3I (IntAct) [PMID 32814053].
LAMP2 interacts with ELAVL1 (BioGRID) [PMID 19322201]; ELL2 (IntAct) [PMID 32814053]; ELOVL2 (BioGRID) [PMID 34079125]; EMD (BioGRID) [PMID 34079125]; EML1 (IntAct) [PMID 32814053]; EP300 (BioGRID) [PMID 28465257, 33742100]; EPB41L5 (BioGRID) [PMID 34079125]; EPHA2 (BioGRID) [PMID 34079125]; EPM2A (IntAct) [PMID 32814053]; EPRS1 (BioGRID) [PMID 22939629]; ESR1 (IntAct/BioGRID) [PMID 31527615]; ESRP1 (IntAct) [PMID 32814053]; ESYT1 (BioGRID) [PMID 34079125]; ESYT2 (BioGRID) [PMID 34079125]; EWSR1 (BioGRID) [PMID 24999758]; EZH2 (BioGRID) [PMID 36517590]; F12 (IntAct) [PMID 32814053]; FAF2 (BioGRID) [PMID 34079125]; FAM118B (IntAct/BioGRID) [PMID 28514442, 33961781]; FAM131B (BioGRID) [PMID 34079125]; FAM135A (BioGRID) [PMID 34079125]; FAM135B (IntAct) [PMID 32814053]; FAM167A (IntAct) [PMID 32814053]; FAM177A1 (IntAct) [PMID 32814053]; FAM83B (BioGRID) [PMID 34079125].
LAMP2 interacts with FAM91A1 (BioGRID) [PMID 34079125]; FAM9A (IntAct) [PMID 32814053]; FASTKD2 (IntAct) [PMID 32814053]; FBXO2 (BioGRID) [PMID 32931479]; FBXO27 (BioGRID) [PMID 28743755]; FBXO6 (BioGRID) [PMID 32409323]; FCHO2 (BioGRID) [PMID 34079125]; FERMT2 (BioGRID) [PMID 34079125]; FERRY3 (IntAct) [PMID 32814053]; FGA (IntAct) [PMID 32814053]; FGD5 (IntAct) [PMID 32814053]; FGF21 (IntAct) [PMID 32814053]; FH (BioGRID) [PMID 36866961]; FLOT2 (BioGRID) [PMID 34079125]; FLT3LG (IntAct) [PMID 32814053]; FLVCR1 (BioGRID) [PMID 34079125]; FMN2 (BioGRID) [PMID 34079125]; FNDC3A (BioGRID) [PMID 34079125]; FOXD4L6 (IntAct) [PMID 32814053]; FPGS (IntAct/BioGRID) [PMID 28514442, 33961781]; FUT6 (IntAct) [PMID 32814053]; FYCO1 (BioGRID) [PMID 34079125]; FYN (IntAct) [PMID 32814053]; FZR1 (BioGRID) [PMID 33306668]; GABPB1 (IntAct) [PMID 32814053].
LAMP2 interacts with GCC2 (BioGRID) [PMID 34079125]; GHITM (IntAct) [PMID 32814053]; GIMAP1 (IntAct) [PMID 32814053]; GJA1 (BioGRID) [PMID 34079125]; GLYR1 (IntAct) [PMID 32814053]; GNB4 (IntAct) [PMID 32814053]; GNL3L (IntAct/BioGRID) [PMID 28514442, 33961781]; GOLGA3 (BioGRID) [PMID 34079125]; GOLGA4 (BioGRID) [PMID 34079125]; GOLGA5 (BioGRID) [PMID 34079125]; GOLGB1 (BioGRID) [PMID 34079125]; GOPC (BioGRID) [PMID 34079125]; GORASP2 (BioGRID) [PMID 34079125]; GOSR1 (BioGRID) [PMID 34079125]; GPAT3 (BioGRID) [PMID 34079125]; GPD1L (IntAct/BioGRID) [PMID 28514442, 33961781]; GPR155 (BioGRID) [PMID 34079125]; GPR89A (BioGRID) [PMID 34079125]; GPR89B (BioGRID) [PMID 34079125]; GPRC5A (BioGRID) [PMID 34079125]; GPRC5C (BioGRID) [PMID 34079125]; GPRIN3 (BioGRID) [PMID 34079125]; GRIPAP1 (BioGRID) [PMID 34079125]; GTF2H1 (IntAct) [PMID 32814053]; GTPBP8 (IntAct/BioGRID) [PMID 28514442, 33961781].
LAMP2 interacts with GUF1 (IntAct/BioGRID) [PMID 28514442, 33961781]; H2AP (IntAct) [PMID 32814053]; H3-5 (IntAct) [PMID 32814053]; H3C1 (IntAct) [PMID 32814053]; H3C10 (IntAct) [PMID 32814053]; H3C11 (IntAct) [PMID 32814053]; H3C12 (IntAct) [PMID 32814053]; H3C2 (IntAct) [PMID 32814053]; H3C3 (IntAct) [PMID 32814053]; H3C4 (IntAct) [PMID 32814053]; H3C6 (IntAct) [PMID 32814053]; H3C7 (IntAct) [PMID 32814053]; H3C8 (IntAct) [PMID 32814053]; HAUS8 (IntAct) [PMID 32814053]; HDLBP (BioGRID) [PMID 36244648]; HELLS (IntAct/BioGRID) [PMID 28514442, 32814053, 33961781]; HERC2 (BioGRID) [PMID 34079125]; HIF1A (BioGRID) [PMID 19458911, 23457305, 23880665]; HLA-A (BioGRID) [PMID 34079125]; HMOX2 (BioGRID) [PMID 34079125]; HNRNPU (BioGRID) [PMID 22939629]; HP1BP3 (BioGRID) [PMID 22939629]; HSCB (IntAct/BioGRID) [PMID 28380382]; HSD17B12 (BioGRID) [PMID 34079125]; HSPA12A (IntAct/BioGRID) [PMID 28514442, 33961781].
LAMP2 interacts with HSPA1A (BioGRID) [PMID 32687490]; HSPA1B (BioGRID) [PMID 32687490]; HSPA7 (BioGRID) [PMID 32687490]; HSPA8 (IntAct/BioGRID) [PMID 23455607, 23880665, 28465257, 34436957]; HSPBAP1 (IntAct) [PMID 32814053]; HTT (BioGRID) [PMID 34079125]; HYPK (BioGRID) [PMID 27067261]; IFT27 (IntAct) [PMID 27173435]; IGF2R (BioGRID) [PMID 34079125]; IMPDH1 (BioGRID) [PMID 22863883]; INF2 (BioGRID) [PMID 34079125]; INPP5F (BioGRID) [PMID 34079125]; IQCF1 (IntAct) [PMID 32814053]; IRS4 (BioGRID) [PMID 34079125]; ITGB1 (BioGRID) [PMID 34079125]; ITPR3 (BioGRID) [PMID 34079125]; JADE3 (IntAct) [PMID 32814053]; JAK1 (IntAct/BioGRID) [PMID 28514442, 33961781]; JMJD4 (IntAct/BioGRID) [PMID 24981860]; JMJD7 (IntAct) [PMID 32814053]; JPH1 (BioGRID) [PMID 34079125]; JPT1 (IntAct) [PMID 32814053]; KCNB2 (BioGRID) [PMID 34079125]; KCNQ5 (BioGRID) [PMID 34079125]; KCTD17 (IntAct) [PMID 32814053].
LAMP2 interacts with KIAA0319L (BioGRID) [PMID 34079125]; KIAA1549 (BioGRID) [PMID 34079125]; KIDINS220 (BioGRID) [PMID 34079125]; KIF16B (BioGRID) [PMID 34079125]; KIF1A (BioGRID) [PMID 34079125]; KLHDC4 (IntAct) [PMID 32814053]; KLHL3 (IntAct) [PMID 32814053]; KLHL36 (IntAct) [PMID 32814053]; KRT222 (IntAct) [PMID 32814053]; KTN1 (BioGRID) [PMID 34079125]; LAMP1 (BioGRID) [PMID 28199306]; LAMTOR1 (BioGRID) [PMID 34079125, 35271311]; LBR (BioGRID) [PMID 34079125]; LEMD3 (BioGRID) [PMID 34079125]; LGALS1 (BioGRID) [PMID 33961781]; LGALS3 (BioGRID) [PMID 24755837]; LGALS8 (BioGRID) [PMID 34225486]; LGALS9 (BioGRID) [PMID 31995728]; LGALS9C (IntAct) [PMID 32814053]; LHX5 (IntAct) [PMID 32814053]; LINC00518 (IntAct) [PMID 32814053]; LIPT1 (IntAct) [PMID 32814053]; LITAF (IntAct) [PMID 32814053]; LLGL1 (BioGRID) [PMID 34079125]; LMAN1 (BioGRID) [PMID 34079125].
LAMP2 interacts with LMNB1 (BioGRID) [PMID 34079125]; LNPEP (BioGRID) [PMID 34079125]; LONRF2 (IntAct) [PMID 32814053]; LOXL4 (IntAct) [PMID 32814053]; LRBA (BioGRID) [PMID 34079125]; LRP2 (BioGRID) [PMID 34079125]; LRP8 (BioGRID) [PMID 34079125]; LRRC56 (IntAct) [PMID 32814053]; LRRC59 (BioGRID) [PMID 34079125]; LRRK2 (IntAct) [PMID 23455607]; LSR (BioGRID) [PMID 34079125]; LY9 (IntAct) [PMID 32814053]; LYN (BioGRID) [PMID 23503679, 34079125]; LYNX1 (IntAct) [PMID 32814053]; LZTS2 (BioGRID) [PMID 34079125]; MACO1 (BioGRID) [PMID 34079125]; MAGEA8 (IntAct) [PMID 32814053]; MAGEB18 (IntAct) [PMID 32814053]; MAL2 (IntAct) [PMID 32814053]; MAOB (IntAct) [PMID 32814053]; MAP1LC3B (BioGRID) [PMID 31410188]; MAP3K21 (BioGRID) [PMID 34079125]; MARCKS (BioGRID) [PMID 34079125]; MARCKSL1 (BioGRID) [PMID 34079125]; MARK2 (BioGRID) [PMID 34079125].
LAMP2 interacts with MARK3 (BioGRID) [PMID 34079125]; MARVELD2 (BioGRID) [PMID 34079125]; MBOAT7 (BioGRID) [PMID 34079125]; MCAM (BioGRID) [PMID 34079125]; MCFD2 (IntAct) [PMID 32814053]; MCM7 (BioGRID) [PMID 22939629]; MDM2 (BioGRID) [PMID 20540933]; METTL15 (IntAct) [PMID 32814053]; MFSD8 (BioGRID) [PMID 34079125]; MINK1 (BioGRID) [PMID 34079125]; MIOS (BioGRID) [PMID 34079125]; MLST8 (IntAct) [PMID 32814053]; MOSPD2 (BioGRID) [PMID 34079125]; MPI (IntAct) [PMID 32814053]; MPP1 (BioGRID) [PMID 34079125]; MRI1 (IntAct) [PMID 32814053]; MRM1 (IntAct) [PMID 32814053]; MSN (BioGRID) [PMID 35271311]; MSTO1 (IntAct/BioGRID) [PMID 28514442, 33961781]; MTG2 (IntAct/BioGRID) [PMID 28514442, 33961781]; MTOR (BioGRID) [PMID 28199315, 29940807]; MTX3 (IntAct/BioGRID) [PMID 28514442]; MUC15 (IntAct) [PMID 32814053]; MYBPHL (IntAct) [PMID 32814053]; MYC (IntAct/BioGRID) [PMID 32814053, 35013218].
LAMP2 interacts with MYO5A (BioGRID) [PMID 34079125]; MYO6 (BioGRID) [PMID 34079125]; NAA60 (IntAct) [PMID 32814053]; NAB2 (IntAct) [PMID 32814053]; NAGK (IntAct) [PMID 32814053]; NBEA (BioGRID) [PMID 34079125]; NCBP2AS2 (IntAct) [PMID 32814053]; NCOA7 (BioGRID) [PMID 34079125]; NCSTN (BioGRID) [PMID 22939629]; NDC1 (BioGRID) [PMID 34079125]; NDUFAF2 (BioGRID) [PMID 34079125]; NEDD4 (BioGRID) [PMID 29455656]; NEK6 (IntAct/BioGRID) [PMID 28514442, 33961781]; NF2 (BioGRID) [PMID 34079125]; NFYB (IntAct) [PMID 32814053]; NIBAN2 (BioGRID) [PMID 34079125]; NISCH (BioGRID) [PMID 34079125]; NOMO1 (BioGRID) [PMID 33961781]; NOTCH2 (BioGRID) [PMID 34079125]; NPC1 (BioGRID) [PMID 33144569, 34079125]; NPEPL1 (IntAct) [PMID 32814053]; NPFF (IntAct) [PMID 32814053]; NPM1 (BioGRID) [PMID 22939629]; NR2F2 (IntAct/BioGRID) [PMID 28514442, 33961781]; NSDHL (BioGRID) [PMID 34079125].
LAMP2 interacts with NUBP2 (BioGRID) [PMID 34079125]; NUDT1 (IntAct) [PMID 32814053]; NUMB (BioGRID) [PMID 34079125]; NUMBL (BioGRID) [PMID 34079125]; NUP37 (IntAct) [PMID 32814053]; NUP43 (IntAct) [PMID 32814053]; NUP54 (IntAct) [PMID 32814053]; OCLN (BioGRID) [PMID 34079125]; OCRL (BioGRID) [PMID 34079125]; OGFOD2 (IntAct) [PMID 32814053]; ORC5 (IntAct/BioGRID) [PMID 28514442, 33961781]; OSBPL11 (BioGRID) [PMID 34079125]; OSBPL8 (BioGRID) [PMID 34079125]; OSBPL9 (BioGRID) [PMID 34079125]; OSTM1 (BioGRID) [PMID 34079125]; OTUD7B (IntAct) [PMID 32814053]; OTULIN (IntAct/BioGRID) [PMID 28514442, 33961781]; PALD1 (BioGRID) [PMID 34079125]; PCDH7 (BioGRID) [PMID 34079125]; PCNA (BioGRID) [PMID 22939629]; PCYT2 (IntAct) [PMID 32814053]; PDE4A (IntAct) [PMID 32814053]; PDS5B (BioGRID) [PMID 22939629]; PDXDC1 (IntAct/BioGRID) [PMID 28514442, 33961781, 34079125]; PDZD8 (BioGRID) [PMID 34079125].
LAMP2 interacts with PEAK1 (BioGRID) [PMID 34079125]; PEDS1 (IntAct) [PMID 32814053]; PGRMC1 (BioGRID) [PMID 34079125]; PGRMC2 (BioGRID) [PMID 34079125]; PHF23 (IntAct) [PMID 32814053]; PI4K2A (BioGRID) [PMID 34079125]; PIAS4 (BioGRID) [PMID 21988832]; PICALM (BioGRID) [PMID 34079125]; PIK3C3 (BioGRID) [PMID 34079125]; PIK3R4 (BioGRID) [PMID 34079125]; PIKFYVE (BioGRID) [PMID 34079125]; PIP4P1 (BioGRID) [PMID 34079125]; PIP5K1A (BioGRID) [PMID 34079125]; PITPNA (IntAct) [PMID 32814053]; PITPNB (IntAct) [PMID 32814053]; PKP2 (BioGRID) [PMID 34079125]; PLCB1 (BioGRID) [PMID 34079125]; PLD1 (BioGRID) [PMID 34079125]; PLEKHA1 (BioGRID) [PMID 34079125]; PLEKHA2 (BioGRID) [PMID 19786618]; PLEKHG4 (IntAct) [PMID 32814053]; PLEKHM1 (IntAct/BioGRID) [PMID 33452816, 34079125]; PLEKHM3 (BioGRID) [PMID 34079125]; PLIN3 (IntAct) [PMID 32814053]; PLPP3 (BioGRID) [PMID 34079125].
LAMP2 interacts with PLXNB2 (BioGRID) [PMID 34079125]; PODXL2 (BioGRID) [PMID 34079125]; POLA2 (IntAct) [PMID 32814053]; POLR1D (IntAct) [PMID 32814053]; POLR2I (IntAct) [PMID 32814053]; PPARA (IntAct) [PMID 32814053]; PPFIBP1 (BioGRID) [PMID 34079125]; PPP1R11 (IntAct) [PMID 32814053]; PPP1R21 (IntAct) [PMID 32814053]; PPTC7 (IntAct/BioGRID) [PMID 28514442, 33961781]; PRAF2 (BioGRID) [PMID 34079125]; PRKCD (BioGRID) [PMID 34079125]; PRKCQ (BioGRID) [PMID 34079125]; PROCA1 (IntAct) [PMID 32814053]; PRPF19 (BioGRID) [PMID 22939629]; PRPH2 (IntAct/BioGRID) [PMID 30819798, 32814053]; PRRT4 (BioGRID) [PMID 34079125]; PTDSS1 (BioGRID) [PMID 34079125]; PTGDS (IntAct) [PMID 32814053]; PTP4A2 (BioGRID) [PMID 36300783]; PTPMT1 (IntAct/BioGRID) [PMID 28514442, 33961781]; PTPN1 (BioGRID) [PMID 34079125]; PTPN4 (IntAct) [PMID 32814053]; PTPRG (BioGRID) [PMID 34079125]; PXK (BioGRID) [PMID 20086096].
LAMP2 interacts with RAB10 (BioGRID) [PMID 34079125]; RAB11A (BioGRID) [PMID 34079125]; RAB11FIP1 (BioGRID) [PMID 34079125]; RAB11FIP2 (BioGRID) [PMID 34079125]; RAB11FIP5 (BioGRID) [PMID 34079125]; RAB13 (BioGRID) [PMID 34079125]; RAB14 (BioGRID) [PMID 34079125]; RAB18 (IntAct/BioGRID) [PMID 28514442, 33961781]; RAB1A (BioGRID) [PMID 34079125]; RAB1B (BioGRID) [PMID 34079125]; RAB23 (BioGRID) [PMID 34079125]; RAB2A (BioGRID) [PMID 34079125]; RAB2B (IntAct) [PMID 32814053]; RAB39B (BioGRID) [PMID 33961781]; RAB3B (BioGRID) [PMID 34079125]; RAB6A (BioGRID) [PMID 34079125]; RAB7A (BioGRID) [PMID 34079125]; RAB9A (BioGRID) [PMID 34079125]; RABGAP1L (IntAct) [PMID 32814053]; RABL3 (BioGRID) [PMID 34079125]; RABL6 (BioGRID) [PMID 34079125]; RAF1 (BioGRID) [PMID 36244648]; RALA (BioGRID) [PMID 34079125]; RALGAPA1 (BioGRID) [PMID 34079125]; RALGAPA2 (BioGRID) [PMID 34079125].
LAMP2 interacts with RALGAPB (BioGRID) [PMID 34079125]; RANGRF (IntAct) [PMID 32814053]; RAP1A (BioGRID) [PMID 34079125]; RAP2A (BioGRID) [PMID 34079125]; RARA (BioGRID) [PMID 22939629]; RBBP4 (IntAct/BioGRID) [PMID 22939629, 32814053]; RBM14 (IntAct/BioGRID) [PMID 28514442, 33961781]; RBM39 (IntAct/BioGRID) [PMID 28302793, 32814053]; RBSN (BioGRID) [PMID 34079125]; REEP6 (IntAct) [PMID 32814053]; RELA (IntAct) [PMID 32814053]; RELCH (BioGRID) [PMID 34079125]; RELL1 (BioGRID) [PMID 34079125]; RFC1 (BioGRID) [PMID 22939629]; RGR (IntAct) [PMID 32814053]; RHEB (IntAct/BioGRID) [PMID 28514442, 32814053]; RIC8A (IntAct) [PMID 32814053]; RING1 (IntAct) [PMID 32814053]; RNF10 (IntAct) [PMID 32814053]; RNF13 (BioGRID) [PMID 19292867]; RNF4 (BioGRID) [PMID 29180619]; ROCK1 (BioGRID) [PMID 34079125]; ROCK2 (BioGRID) [PMID 34079125]; ROR2 (BioGRID) [PMID 34079125]; RPN1 (BioGRID) [PMID 34079125].
LAMP2 interacts with RPS6KC1 (BioGRID) [PMID 34079125]; RPTOR (IntAct/BioGRID) [PMID 23953116, 34079125]; RRAGB (IntAct) [PMID 23394946]; RRAGC (BioGRID) [PMID 34079125]; RSRC1 (IntAct) [PMID 32814053]; RUBCN (BioGRID) [PMID 34079125]; RUFY1 (BioGRID) [PMID 34079125]; RUFY3 (BioGRID) [PMID 34079125]; RUSC1-AS1 (IntAct) [PMID 32814053]; SAFB (BioGRID) [PMID 22939629]; SCAMP1 (IntAct/BioGRID) [PMID 32814053, 34079125]; SCAMP2 (BioGRID) [PMID 34079125]; SCAMP3 (BioGRID) [PMID 34079125]; SCAMP4 (BioGRID) [PMID 34079125]; SCARA3 (BioGRID) [PMID 34079125]; SCFD1 (BioGRID) [PMID 34079125]; SCP2 (IntAct) [PMID 32814053]; SCYL2 (BioGRID) [PMID 34079125]; SDF4 (IntAct) [PMID 32814053]; SEC22B (BioGRID) [PMID 34079125]; SEMA4G (IntAct) [PMID 32814053]; SEPTIN7 (BioGRID) [PMID 34079125]; SERPINA3 (IntAct) [PMID 32814053]; SF3B3 (BioGRID) [PMID 22939629]; SF3B6 (BioGRID) [PMID 22939629].
LAMP2 interacts with SFT2D2 (BioGRID) [PMID 34079125]; SFT2D3 (BioGRID) [PMID 34079125]; SFXN3 (IntAct/BioGRID) [PMID 28514442, 32814053, 33961781]; SFXN5 (IntAct/BioGRID) [PMID 28514442, 33961781]; SH3GLB2 (IntAct) [PMID 32814053]; SHCBP1L (IntAct) [PMID 32814053]; SHOX2 (IntAct) [PMID 32814053]; SLC11A2 (BioGRID) [PMID 34079125]; SLC12A2 (BioGRID) [PMID 34079125]; SLC12A4 (BioGRID) [PMID 34079125]; SLC19A1 (BioGRID) [PMID 34079125]; SLC1A5 (BioGRID) [PMID 34079125]; SLC20A2 (BioGRID) [PMID 34079125]; SLC25A20 (IntAct) [PMID 32814053]; SLC26A11 (BioGRID) [PMID 34079125]; SLC29A1 (BioGRID) [PMID 34079125]; SLC2A1 (BioGRID) [PMID 34079125]; SLC2A13 (BioGRID) [PMID 34079125]; SLC30A1 (BioGRID) [PMID 34079125]; SLC30A4 (BioGRID) [PMID 34079125]; SLC30A5 (BioGRID) [PMID 34079125]; SLC30A6 (BioGRID) [PMID 34079125]; SLC30A7 (BioGRID) [PMID 34079125]; SLC30A9 (BioGRID) [PMID 34079125]; SLC33A1 (BioGRID) [PMID 34079125].
LAMP2 interacts with SLC35F2 (BioGRID) [PMID 34079125]; SLC38A1 (BioGRID) [PMID 34079125]; SLC38A2 (BioGRID) [PMID 34079125]; SLC38A7 (BioGRID) [PMID 35561222]; SLC38A9 (BioGRID) [PMID 34079125]; SLC39A10 (BioGRID) [PMID 34079125]; SLC39A14 (BioGRID) [PMID 34079125]; SLC39A6 (BioGRID) [PMID 34079125]; SLC3A2 (BioGRID) [PMID 34079125]; SLC4A7 (BioGRID) [PMID 34079125]; SLC5A3 (BioGRID) [PMID 34079125]; SLC6A15 (BioGRID) [PMID 34079125]; SLC6A8 (BioGRID) [PMID 34079125]; SLC7A1 (BioGRID) [PMID 34079125]; SLC7A2 (BioGRID) [PMID 34079125]; SLC7A5 (BioGRID) [PMID 34079125]; SLFN12 (IntAct) [PMID 32814053]; SMAP2 (BioGRID) [PMID 34079125]; SMCR8 (BioGRID) [PMID 34079125]; SMG6 (IntAct) [PMID 32814053]; SMIM12 (IntAct) [PMID 32814053]; SNAP23 (BioGRID) [PMID 34079125]; SNAP29 (BioGRID) [PMID 34079125]; SNAP47 (BioGRID) [PMID 34079125]; SNAPIN (BioGRID) [PMID 34079125].
LAMP2 interacts with SNCA (BIND/IntAct/BioGRID) [PMID 15333840, 32814053]; SNF8 (IntAct) [PMID 32814053]; SNRPA1 (BioGRID) [PMID 22939629, 34266953]; SNX1 (BioGRID) [PMID 34079125]; SNX12 (BioGRID) [PMID 34079125]; SNX2 (BioGRID) [PMID 34079125]; SNX29 (BioGRID) [PMID 34079125]; SNX3 (BioGRID) [PMID 34079125]; SNX5 (BioGRID) [PMID 34079125]; SNX6 (BioGRID) [PMID 34079125]; SOAT1 (BioGRID) [PMID 34079125]; SOCS2 (BioGRID) [PMID 34819832]; SOD1 (IntAct) [PMID 21252941]; SOX2 (BioGRID) [PMID 29556337]; SPAG9 (BioGRID) [PMID 34079125]; SPART (IntAct) [PMID 32814053]; SPATS1 (IntAct) [PMID 32814053]; SPECC1 (BioGRID) [PMID 34079125]; SPG11 (BioGRID) [PMID 34079125]; SPHK1 (IntAct) [PMID 32814053]; SPIN2B (IntAct) [PMID 32814053]; SPMAP2 (IntAct) [PMID 32814053]; SPNS1 (BioGRID) [PMID 34079125]; SPRY1 (BioGRID) [PMID 34079125]; SPRY4 (IntAct/BioGRID) [PMID 32814053, 34079125].
LAMP2 interacts with SPSB1 (IntAct) [PMID 32814053]; SPTBN1 (BioGRID) [PMID 34079125]; SPTBN2 (BioGRID) [PMID 34079125]; SQSTM1 (BioGRID) [PMID 29941173]; SRC (BioGRID) [PMID 34079125]; SRP14 (BioGRID) [PMID 22939629]; SRPRA (BioGRID) [PMID 33961781, 34079125]; SRPRB (BioGRID) [PMID 34079125]; STAM (BioGRID) [PMID 34079125]; STARD3 (BioGRID) [PMID 34079125]; STEAP3 (BioGRID) [PMID 34079125]; STIM1 (BioGRID) [PMID 34079125]; STK10 (BioGRID) [PMID 34079125]; STK11IP (BioGRID) [PMID 34079125]; STK26 (BioGRID) [PMID 33961781]; STK39 (IntAct/BioGRID) [PMID 28514442, 33961781]; STOM (BioGRID) [PMID 34079125]; STT3B (BioGRID) [PMID 34079125]; STX10 (BioGRID) [PMID 34079125]; STX12 (BioGRID) [PMID 34079125]; STX5 (BioGRID) [PMID 34079125]; STX6 (BioGRID) [PMID 34079125]; STX7 (BioGRID) [PMID 34079125]; STX8 (BioGRID) [PMID 34079125]; SUB1 (BioGRID) [PMID 22939629].
LAMP2 interacts with SUCNR1 (IntAct) [PMID 32814053]; SUN1 (BioGRID) [PMID 34079125]; SYAP1 (BioGRID) [PMID 34079125]; SYMPK (IntAct) [PMID 32814053]; SYNCRIP (IntAct) [PMID 32814053]; SYNE1 (BioGRID) [PMID 34079125]; SYNE2 (BioGRID) [PMID 34079125]; SYP (IntAct) [PMID 32814053]; SYT16 (IntAct) [PMID 32814053]; SZT2 (IntAct/BioGRID) [PMID 28199315, 34079125]; TAFAZZIN (IntAct/BioGRID) [PMID 28514442, 33961781]; TAGLN (IntAct) [PMID 32774160]; TAMM41 (IntAct/BioGRID) [PMID 28514442, 33961781]; TBC1D12 (BioGRID) [PMID 34079125]; TBC1D22B (BioGRID) [PMID 34079125]; TBC1D8 (BioGRID) [PMID 34079125]; TBC1D9 (BioGRID) [PMID 34079125]; TBC1D9B (BioGRID) [PMID 34079125]; TBX6 (IntAct) [PMID 32814053]; TCAP (IntAct) [PMID 32814053]; TEN1 (IntAct) [PMID 32814053]; TERF1 (IntAct) [PMID 32814053]; TEX101 (IntAct/BioGRID) [PMID 30097533]; TEX2 (BioGRID) [PMID 34079125]; TEX264 (BioGRID) [PMID 34079125].
LAMP2 interacts with TFB2M (BioGRID) [PMID 33961781]; TFCP2 (BioGRID) [PMID 31501420]; TFRC (BioGRID) [PMID 34079125]; TGM1 (IntAct) [PMID 32814053]; TGM5 (IntAct) [PMID 32814053]; TGOLN2 (BioGRID) [PMID 35696571]; THOC6 (BioGRID) [PMID 22939629]; TIGAR (IntAct) [PMID 32814053]; TIMM23 (IntAct) [PMID 32814053]; TJAP1 (BioGRID) [PMID 34079125]; TM7SF3 (BioGRID) [PMID 34079125]; TMCO1 (BioGRID) [PMID 34079125]; TMEM106B (BioGRID) [PMID 34079125]; TMEM115 (IntAct) [PMID 32814053]; TMEM171 (IntAct) [PMID 32814053]; TMEM176B (IntAct) [PMID 32814053]; TMEM184C (BioGRID) [PMID 34079125]; TMEM192 (BioGRID) [PMID 31995728, 33545068, 34079125, 35271311]; TMEM199 (BioGRID) [PMID 34079125]; TMEM209 (BioGRID) [PMID 34079125]; TMEM230 (BioGRID) [PMID 34079125]; TMEM38B (BioGRID) [PMID 34079125]; TMEM87A (BioGRID) [PMID 34079125]; TMEM97 (BioGRID) [PMID 34079125]; TMPO (BioGRID) [PMID 34079125].
LAMP2 interacts with TMX1 (BioGRID) [PMID 34079125]; TNF (BioGRID) [PMID 24980434]; TOMM22 (IntAct) [PMID 32814053]; TOR1AIP1 (BioGRID) [PMID 34079125]; TP53 (IntAct/BioGRID) [PMID 32807901, 32814053]; TP53BP1 (IntAct) [PMID 32814053]; TPD52L2 (BioGRID) [PMID 34079125]; TRAF5 (IntAct) [PMID 32814053]; TRAPPC8 (BioGRID) [PMID 34079125]; TRIM23 (IntAct) [PMID 32814053]; TRIM33 (BioGRID) [PMID 36261009]; TRIM5 (IntAct) [PMID 32814053]; TRIM67 (BioGRID) [PMID 36215168]; TRIM69 (IntAct) [PMID 32814053]; TRIP11 (BioGRID) [PMID 34079125]; TRPM7 (BioGRID) [PMID 34079125]; TRUB2 (IntAct/BioGRID) [PMID 28514442, 33961781]; TSC1 (BioGRID) [PMID 34079125]; TSC2 (BioGRID) [PMID 34079125]; TSG101 (BioGRID) [PMID 29859188]; TSPAN10 (BioGRID) [PMID 34079125]; TTK (IntAct/BioGRID) [PMID 28514442]; TTYH1 (IntAct) [PMID 32814053]; TUBA1B (BioGRID) [PMID 22939629]; TUBA1C (IntAct) [PMID 32814053].
LAMP2 interacts with TUBB (BioGRID) [PMID 22939629]; TUBG1 (BioGRID) [PMID 23443559]; UBE2A (IntAct) [PMID 32814053]; UBE2G1 (IntAct) [PMID 32814053]; UBE2J1 (BioGRID) [PMID 34079125]; UBIAD1 (BioGRID) [PMID 34079125]; UBXN4 (BioGRID) [PMID 34079125]; UCHL1 (IntAct/BioGRID/HPRD) [PMID 18550537, 18635949, 32814053]; USP19 (BioGRID) [PMID 34436957]; USP32 (BioGRID) [PMID 34079125]; VAC14 (BioGRID) [PMID 34079125]; VAMP2 (BioGRID) [PMID 34079125]; VAMP3 (BioGRID) [PMID 34079125]; VAMP4 (BioGRID) [PMID 34079125]; VAMP7 (BioGRID) [PMID 34079125]; VAMP8 (BioGRID) [PMID 34079125]; VANGL1 (BioGRID) [PMID 34079125]; VANGL2 (BioGRID) [PMID 34079125]; VAPA (BioGRID) [PMID 34079125]; VAPB (BioGRID) [PMID 34079125]; VAT1 (BioGRID) [PMID 34079125]; VCP (BioGRID) [PMID 29941173]; VEZT (BioGRID) [PMID 34079125]; VMP1 (BioGRID) [PMID 34079125]; VPS13C (BioGRID) [PMID 34079125].
LAMP2 interacts with VPS18 (BioGRID) [PMID 34079125]; VPS33A (BioGRID) [PMID 34079125]; VPS35 (BioGRID) [PMID 28383562]; VPS45 (BioGRID) [PMID 34079125]; VPS50 (BioGRID) [PMID 34079125]; VPS51 (BioGRID) [PMID 34079125]; VPS53 (BioGRID) [PMID 34079125]; VPS54 (IntAct/BioGRID) [PMID 32814053, 34079125]; VPS8 (BioGRID) [PMID 34079125]; VRK2 (BioGRID) [PMID 34079125]; VTI1A (BioGRID) [PMID 34079125]; VTI1B (BioGRID) [PMID 34079125]; WASHC2A (BioGRID) [PMID 34079125]; WASHC2C (BioGRID) [PMID 34079125]; WASHC4 (BioGRID) [PMID 34079125]; WBP1L (IntAct) [PMID 32814053]; WBP2NL (IntAct) [PMID 32814053]; WDFY1 (BioGRID) [PMID 36103833]; WDR11 (BioGRID) [PMID 34079125]; WDR20 (BioGRID) [PMID 34079125]; WDR31 (IntAct) [PMID 32814053]; WDR41 (BioGRID) [PMID 34079125]; WDR59 (IntAct/BioGRID) [PMID 28199315, 34079125]; WDR6 (BioGRID) [PMID 34079125]; WDR7 (BioGRID) [PMID 34079125].
LAMP2 interacts with WDR77 (IntAct) [PMID 32814053]; WDR81 (BioGRID) [PMID 34079125]; WNT7A (IntAct) [PMID 32814053]; WWOX (BioGRID) [PMID 34079125]; XPR1 (BioGRID) [PMID 34079125]; XRCC3 (IntAct/BioGRID) [PMID 28514442, 33961781]; YAP1 (BioGRID) [PMID 31501420]; YES1 (BioGRID) [PMID 34079125]; YIF1A (IntAct) [PMID 32814053]; YKT6 (BioGRID) [PMID 34079125]; ZBTB8OS (IntAct) [PMID 32814053]; ZC2HC1C (IntAct) [PMID 32814053]; ZC3HAV1 (BioGRID) [PMID 34079125]; ZDHHC2 (BioGRID) [PMID 34079125]; ZDHHC20 (BioGRID) [PMID 34079125]; ZFPL1 (BioGRID) [PMID 34079125]; ZFYVE16 (BioGRID) [PMID 34079125]; ZFYVE26 (BioGRID) [PMID 34079125]; ZFYVE9 (BioGRID) [PMID 34079125]; ZNF333 (IntAct) [PMID 32814053]; ZNF597 (IntAct) [PMID 32814053]; ZNF598 (BioGRID) [PMID 28685749]; ZNF829 (IntAct) [PMID 32814053]; ZNG1C (IntAct) [PMID 32814053].